# amino-acid betaine metabolic process

Organism: Macaca mulatta
Source: Gene Ontology annotations
Aspect: biological process
Evidence codes: IEA electronic annotation

The chemical reactions and pathways involving any betaine, the N-trimethyl derivative of an amino acid.

Genes annotated directly (1):
- BHMT2 (betaine--homocysteine S-methyltransferase 2): involved in, IEA

Further genes annotated to more specific terms (12):
ACADM ALDH9A1 BBOX1 CPT1A CPT1B CPT1C CPT2 CRAT CROT SHMT1 SLC25A45 TMLHE

Identifier: GO:0006577
Synonyms: betaine metabolic process; betaine metabolism
Parent terms: is a modified amino acid metabolic process
Child terms with annotated genes: amino-acid betaine biosynthetic process (6); carnitine metabolic process (12)
